Gene list: regulation of nucleocytoplasmic transport
Species: Homo sapiens
Database: Harmonizome dataset GO Biological Process Annotations 2025
Description: Any process that modulates the frequency, rate or extent of the directed movement of substances between the nucleus and the cytoplasm. (Gene Ontology, GO_0046822)
Link: http://amigo.geneontology.org/amigo/term/GO:0046822
Set type: biological process
Association: gene-biological process associations from curated gene annotations
Measurement: association by literature curation

Genes (18):
AAAS, BMP4, CDKN2A, FRAT1, FRAT2, GSK3B, IFI27, KHDRBS1, MX2, NEDD4, NUP214, PTPN14, RBM4, SIRT7, TGFB1, TMEM53, TPR, UHMK1
